Nil-Deshwar neurodevelopmental syndrome
Drosophila melanogaster, Alliance of Genome Resources disease annotations

A syndrome characterized by a range of congenital anomalies and central nervous system dysfunction, including global developmental delay, feeding difficulties, hypotonia, and impaired intellectual development that has material basis in heterozygous mutation in the DOT1L gene on chromosome 19p13.

Identifier: DOID:0070652
Parent terms: is a autosomal dominant disease; is a syndrome; is a Neurodevelopmental Disorders
Evidence codes: IEA electronic annotation

Associated genes (1):
- gpp (grappa): implicated via orthology, IEA based on DOT1L (Hsa)
